# mmu-miR-6947-3p

Organism: Mus musculus
Source: DIANA-TarBase v9

Targets supported by HITS-CLIP (1):
- Sbf1 (SET binding factor 1)
